Organism: Homo sapiens
Source: Enrichr library Rummagene signatures
Set type: gene sets mined from supplementary tables of open-access papers
Resource: https://rummagene.com/

Labelled down (453):
AATF, ACSL1, ACSL5, ADGRA3, ADGRE2, ADGRE5, ADGRF1, ADORA2B, AJUBA, ALG8, ANAPC10, ANLN, ANP32B, AOX1, ASNS, ASPM, ATAD2, ATIC, ATP1B1, ATP2B1, ATP6V0A4, AURKA, BAG2, BAIAP2L1, BICC1,
BIRC3, BLM, BMPR1A, BRCA1, BRCA2, BRIP1, BUB1, BUB1B, C1GALT1, C3, CARMIL1, CCDC138, CCDC15, CCDC59, CCNA2, CCNB1, CCNB2, CCNE2, CCT5, CDC25A, CDC6, CDC7, CDCA2, CDCA7, CDCA7L,
CDCP1, CDKN3, CENPF, CENPI, CENPK, CENPN, CENPQ, CENPU, CEP128, CEP152, CEP55, CFAP97, CGAS, CHAF1B, CHML, CIP2A, CKAP2, CKAP2L, CKAP5, CKS1B, CLDN12, CLGN, CLIC6, CLMP, CLSPN,
CMSS1, CNOT10, CPAP, CTNNAL1, CYP1B1, CYP4V2, DARS1, DCLRE1A, DCLRE1B, DDX10, DDX21, DDX27, DENND1B, DEPDC1, DEPDC1B, DHFR, DHFR2, DIAPH3, DIPK1A, DLAT, DLGAP5, DNA2, DNAH14, DNMT1, DNTTIP2,
DOCK11, DSG2, DSN1, DSP, DTL, E2F7, EGFR, EHF, ELOVL6, ENPP1, EPCAM, EPS8, ERCC6L, EREG, ERRFI1, ESCO2, EVI2A, EVI2B, EXO1, EXOSC2, EXOSC3, EXOSC9, EXPH5, EYA4, EZH2,
FAM169A, FANCB, FANCD2, FANCI, FAT1, FBL, FBXO45, FERMT1, FKBP5, FMN1, FOXM1, FZD7, G0S2, GALNT13, GALNT3, GALNT5, GCNT1, GCNT2, GEMIN5, GFPT2, GINS1, GLO1, GMNN, GPD2, GPN3,
GPSM2, GTF2H3, H1-2, H1-4, H2BC13, HAUS6, HDDC2, HELLS, HJURP, HLA-DMA, HMGB2, HOMER1, HPRT1, HS3ST3B1, HSPA4L, HSPA9, HYLS1, IARS1, IDH3A, IFIT2, INPP4B, INTS7, ITGA3, JARID2, KCNQ5,
KCTD20, KIF11, KIF14, KIF15, KIF18A, KIF20A, KIF20B, KIF23, KIF27, KIF4A, KIF4B, KLHL15, KLHL8, KNL1, KNTC1, LAMC2, LAPTM4B, LAYN, LCP1, LDLR, LIN54, LIN9, LMLN, LMNB1, LMO7,
LNPK, LPAR1, LRR1, LYAR, MAD2L1, MAP9, MASTL, MCM10, MCM3, MCM6, MCM7, MCM8, MCUR1, MEA1, MELK, MFSD6, MGME1, MICA, MICB, MIMS1, MIS18A, MKI67, MLH1, MMS22L, MND1,
MNS1, MOCOS, MORC4, MPHOSPH9, MRPS10, MT1X, MT2A, MTBP, MTDH, MTFR2, MTHFD1, MTIF2, MTO1, MTRR, MTX3, MYBL1, NASP, NCAPD2, NCAPD3, NCAPG, NCAPG2, NCAPH, NCEH1, NDC1, NDC80,
NDUFAF2, NEIL3, NEMP1, NFXL1, NOL7, NOLC1, NOP14, NOP58, NSRP1, NT5DC3, NTAQ1, NUF2, NUP153, NUP155, NUP160, NUP205, NUP35, NUP88, NUSAP1, OARD1, OGFRL1, OSMR, PAG1, PAICS, PAK1IP1,
PARPBP, PAXIP1, PBK, PCGF6, PCLAF, PCNX4, PDGFC, PLAC8, PLK4, PLP2, PLS1, PM20D2, PMPCB, POLA1, POLE2, POLQ, POLR1B, POLR1E, PPARG, PPAT, PPIL1, PRC1, PRDM5, PRIM1, PRKAA2,
PRMT3, PRMT5, PRNP, PRPF4, PRPS2, PRR11, PSAT1, PSME3, PSMG1, PTER, PTGR2, PTPN2, PTPN3, PTTG1, PTTG2, PTTG3P, PUM3, PYGL, PYGO1, RAB27B, RACGAP1, RAD18, RAD51AP1, RBBP7, RBBP8,
RBL1, RBPJ, REPS2, RFC3, RFC4, RFWD3, RGS10, RHEB, RIOK1, RIOX2, RNASEH2B, ROR1, RPL7L1, RRAGD, RRM1, RUNX2, SATB2, SCML2, SDR42E1, SEH1L, SELENOI, SEMA3C, SERPINA1, SERTAD2, SFMBT1,
SFT2D1, SGO1, SGO2, SH2D4A, SHCBP1, SKA3, SLC19A2, SLC1A3, SLC20A1, SLC22A15, SLC22A3, SLC2A1, SLC39A8, SLC5A3, SLC7A5, SLC9A7, SLF1, SMC1A, SMC3, SNAPC1, SNX24, SOAT1, SPAG1, SPAG5, SPC25,
SPDL1, SPTLC3, SRPK1, STAMBPL1, STC1, STIL, STK26, STK33, STK4, STRADB, STRIP2, SUPT3H, SYDE2, TAF1A, TAF4B, TAF5L, TANC2, TARS1, TBC1D31, TFAM, TFRC, TGFA, TICRR, TIMM9, TMEM14B,
TMEM14C, TMEM14DP, TMEM14EP, TMEM209, TMEM38B, TMEM97, TOM1L1, TOMM34, TOP1, TOP2A, TPH1, TPX2, TRIP13, TRMT6, TSEN15, TSR1, TTC39C, TUSC3, TXLNG, TXNIP, TYMS, UBE2C, UBE2T, UCP2, UGT8,
USP1, UTP4, VEGFA, VRK1, WDHD1, WDR12, WDR3, WDR5, WDR76, WNK3, XKR9, XPO5, XRCC2, XRCC4, YAP1, ZFAND1, ZGRF1, ZNF239, ZNF473, ZNF486, ZNF506, ZNF557, ZNF558, ZNF655, ZNF679,
ZNF722, ZNF735, ZPR1

Set: PMC6281425-oncotarget-09-36110-s002.xlsx-DEG DOWN-Unnamed 1
Study: PMC6281425
